Organism: Rattus norvegicus
Source: Rat Genome Database disease ontology annotations
Evidence codes: ISO sequence orthology

Genes annotated directly (1):
- Sun5 (Sad1 and UNC84 domain containing 5): ISO from OMIM; ISO from ClinVar PMID:25741868

Disease: spermatogenic failure 16
A male infertility due to acephalic spermatozoa that is characterized by autosomal recessive inheritance of acephalic spermatozoa that has material basis in mutation in the SUN5 gene on chromosome 20q11.
Identifier: DOID:0070184
Synonyms: SPGF16
Parent terms: is a autosomal recessive disease; is a male infertility due to acephalic spermatozoa
